Organism: Saccharomyces cerevisiae S288C
Source: Alliance of Genome Resources disease annotations
Evidence codes: IEA electronic annotation

Associated genes (1):
- CDC42 (Rho family GTPase CDC42): implicated via orthology, IEA based on CDC42 (Hsa)

Disease: fibrosarcoma
A connective tissue cancer that has material basis in fibrous connective tissue and characterized by the presence of immature proliferating fibroblasts or undifferentiated anaplastic spindle cells in a storiform pattern.
Identifier: DOID:3355
Synonyms: fibrocytic tumor; fibrosarcoma of soft tissue; fibrosarcomas
Parent terms: is a sarcoma; is a connective tissue cancer; is a Fibrous Tissue Neoplasms
